nuclear type mitochondrial complex I deficiency 20
Homo sapiens, DISEASES (Jensen lab), knowledge channel; confidence from 1 to 5

A nuclear type mitochondrial complex I deficiency characterized by infantile onset of acute metabolic acidosis, hypertrophic cardiomyopathy, and muscle weakness associated with deficiency of mitochondrial complex I activity in muscle, liver, and fibroblasts that has material basis in homozygous or compound heterozygous mutation in the ACAD9 gene on chromosome 3q21.3.

Identifier: DOID:0112072
Synonyms: ACAD9 deficiency; ACAD9-RELATED CONDITION; ACAD9-RELATED DISORDERS; Acyl-CoA dehydrogenase 9 deficiency; deficiency of acyl-CoA dehydrogenase family, member 9; MC1DN20
Parent terms: is a autosomal recessive disease; is a nuclear type mitochondrial complex I deficiency; is a hypertrophic cardiomyopathy; is a Acidoses; is a Muscle Weakness; is a amino acid metabolic disorder

Genes annotated directly (1):
- ACAD9 (acyl-CoA dehydrogenase family member 9): confidence 5, MedlinePlus
